Organism: Homo sapiens
Source: Harmonizome

## PMC3024731__F2
Examples of the signaling role of Cdc42 in selective tissue cell types (Pathway Figure Optical Character Recognition, )
Genes: CDC42, ELL, INS

## PMC3233269__F9
G protein-coupled receptors (GPCR) trigger dissociation of GA and GBG heterotrimeric G proteins upon agonist stimulation (Pathway Figure Optical Character Recognition, )
Genes: GAA, LPA, LPP, PC, PLD1

## PMC2754696__F1
CIE and CDE pathways showing lipid content and regulatory molecules (Pathway Figure Optical Character Recognition, )
Genes: ARF6, CDC42, EHD3, SRC

## PMC2884012__F1
Tuberous Sclerosis Complex: A Brave New World? (Pathway Figure Optical Character Recognition, )
Genes: MTOR, PTEN, RHEB, RICTOR, TSC1, TSC2

## PMC1682015__F2
Example pathway structures based on Z-scores of reactions, which demonstrate the metabolomic response of the selected reactions in the reported case studies, namely, the effect of an altered redox metabolism and aerobic/anaerobic growth (Pathway Figure Optical Character Recognition, )
Genes: CIT, GAD1, PCK1, TH

## PMC3043094__F2
Identifying Consensus Disease Pathways in Parkinson's Disease Using an Integrative Systems Biology Approach (Pathway Figure Optical Character Recognition, )
Genes: DCT, MITF, TYR, TYRP1

## PMC2882734__F6
Pathways of VLC-PUFA biosynthesis (Pathway Figure Optical Character Recognition, )
Genes: ELOVL1, ELOVL2, ELOVL3, ELOVL4, ELOVL5

## PMC2753863__F1
Examination of Association of Genes in the Serotonin System to Autism (Pathway Figure Optical Character Recognition, )
Genes: AANAT, DDC, TPH1, TPH2

## PMC2806519__F8
Prostaglandin F2Alpha-F-prostanoid receptor regulates CXCL8 expression in endometrial adenocarcinoma cells via the calcium-calcineurin-NFAT pathway (Pathway Figure Optical Character Recognition, )
Genes: CXCL8, CXCR2, PGF, RCAN1, RCAN2, RCAN3

## PMC2635127__F2
JNK/p38 non-Smad pathway (Pathway Figure Optical Character Recognition, )
Genes: SMAD3, SMAD4, TAB2, TRAF6

## PMC2789784__F2
Signaling pathway downstream of PI3K affect cell death and cell survival (Pathway Figure Optical Character Recognition, )
Genes: MTOR, PDK1, PDK2, TYR

## PMC2794543__F8
Activation of Wnt/Beta-Catenin Signaling Increases Insulin Sensitivity through a Reciprocal Regulation of Wnt10b and SREBP-1c in Skeletal Muscle Cells (Pathway Figure Optical Character Recognition, )
Genes: AKT1, AKT2, GRB2, WNT10B

## PMC2536824__F4
Ingenuity Pathway Analysis (IPA) of genes specifically overexpressed in B1-Arg389 transgenic mouse hearts (Pathway Figure Optical Character Recognition, )
Genes: EDNRA, FN1, FOXP1, MAPK10, SKIL, TIA1

## PMC3021128__F7
Mec1 is one of multiple kinases that prime the Mcm2-7 helicase for phosphorylation by Cdc7 (Pathway Figure Optical Character Recognition, )
Genes: MCM2, MCM3, MCM4, MCM5, MCM6, MCM7

## PMC2934865__F2
Hypothetical model for SUMO regulation in NFKB pathway (Pathway Figure Optical Character Recognition, )
Genes: FADD, MMP13, MYD88, TRADD, TRAF6

## PMC2600462__F5
Morphoproteomic Evidence of Constitutively Activated and Overexpressed mTOR Pathway in Cervical Squamous Carcinoma and High Grade Squamous Intraepithelial Lesions. (Pathway Figure Optical Character Recognition, )
Genes: EGFR, EIF4E, MTOR, RHEB, SKP2, TSC2

## PMC2423668__F1
Two branches of TLR downstream signaling (Pathway Figure Optical Character Recognition, )
Genes: IRF3, MYD88, TRAF6

## PMC1847380__F15
Signaling pathways mediating the roles of Rho1 in cell wall assembly and actin organization (Pathway Figure Optical Character Recognition, )
Genes: LRG1, MID2, ROM1, SIM2

## PMC2728430__F1
How ERK1/2 Activation Controls Cell Proliferation and Cell Death Is Subcellular Localization the Answer? (Pathway Figure Optical Character Recognition, )
Genes: ELK1, FOS, GRB2

## PMC2374589__F1
Programmed cell death can be executed via extrinsic and intrinsic pathways depending on the stimulus leading to apoptosis (Pathway Figure Optical Character Recognition, )
Genes: BID, CASP9, DIABLO, ENDOG, HTRA2

## PMC3199787__F4
Graphical representation of the IL-6 signaling pathway reveals significant gene expression changes following sarin-induced seizure (Pathway Figure Optical Character Recognition, )
Genes: A2M, JAK2, JUN, LBP, TRAF2, UNK

## PMC133602__F6
The yeast glyoxylate bypass pathway and its possible connection with other predicted changes (Pathway Figure Optical Character Recognition, )
Genes: ACO1, COX5A, IDH1, IDH2, MDH1

## PMC2695826__F2
Age-Related Decrease in Proteasome Expression Contributes to Defective NFKB Activation during Hepatic Ischemia/Reperfusion (Pathway Figure Optical Character Recognition, )
Genes: GUSB, RAN, RNF14

## PMC2653092__F5
Basic Helix-Loop-Helix Factor Hand2 Regulates Autonomic Nervous System Development (Pathway Figure Optical Character Recognition, )
Genes: DBH, GATA3, HAND2, PHOX2A, TH

## PMC2570554__F4
Anti-apoptotic mechanism of survival and growth of serum-starved 5637 human bladder carcinoma cells (Pathway Figure Optical Character Recognition, )
Genes: BAD, CBL, HBEGF, HGF, SRC

## PMC2435278__F2
The Aedes aegypti Toll Pathway Controls Dengue Virus Infection (Pathway Figure Optical Character Recognition, )
Genes: FADD, MYD88, TH, TUB

## PMC2885761__F2
Schematical overview of the signaling pathway mediated by MC1R (Pathway Figure Optical Character Recognition, )
Genes: MC1R, MITF, RAB27A

## PMC1538848__F3
Expression data analysis and visualization on the PANTHER website (Pathway Figure Optical Character Recognition, )
Genes: FER, CASTOR3P, IDE, LAT

## PMC1636849__F8
Schematic summary of the signaling pathway leading to Nanog repression (Pathway Figure Optical Character Recognition, )
Genes: GATA6, GRB2, NANOG, SOX2, ZFP42

## PMC2742086__F2
Functional and structural organization of migratory mesenchymal cells (Pathway Figure Optical Character Recognition, )
Genes: APC, CDC42, GSK3B, NUMB, RAC1, TIAM1


Collection: PFOCR Pathway Figure Associations 2023
